Organism: Macaca mulatta
Source: Gene Ontology annotations
Aspect: biological process
Evidence codes: IEA electronic annotation

Genes annotated directly (1):
- ZWINT (ZW10 interacting kinetochore protein): involved in, IEA

GO term: regulation of meiosis I spindle assembly checkpoint
Any process that modulates the frequency, rate or extent of the meiosis I spindle assembly checkpoint.
Identifier: GO:1905325
Parent terms: is a regulation of meiosis I; is a regulation of spindle checkpoint; is a regulation of metaphase/anaphase transition of meiotic cell cycle
Regulates: regulates meiosis I spindle assembly checkpoint signaling
